Organism: Homo sapiens
Source: DGIdb

Targets (5):
- TNKS (tankyrase): TTD
- PARP2 (poly(ADP-ribose) polymerase 2): inhibitor; ChEMBL, GuideToPharmacology
- IDH1 (isocitrate dehydrogenase (NADP(+)) 1): JAX-CKB
- PARP1 (poly(ADP-ribose) polymerase 1): inhibitor; ChEMBL, GuideToPharmacology, TTD
- ARID1A (AT-rich interaction domain 1A): JAX-CKB

Compound: PAMIPARIB
